Organism: Homo sapiens
Source: Gene Ontology annotations
Aspect: cellular component
Evidence codes: IDA direct assay

Genes annotated directly (3):
- CEP152 (centrosomal protein 152): located in, IDA PMID:24997597
- CEP192 (centrosomal protein 192): located in, IDA PMID:24997597
- PLK4 (polo like kinase 4): located in, IDA PMID:24997597

Complexes and other annotated entities (2):
- CEP152 (centrosomal protein 152): located in, IDA PMID:24997597
- CEP192 (centrosomal protein 192): located in, IDA PMID:24997597

GO term: procentriole
A cellular structure that is the site of a developing centriole, which will become a microtubule organizing center. During the canonical pathway of centriole duplication that occurs during the cell division cycle, procentrioles grow at the proximal ends of both mother and daughter centrioles. In the newly divided cells, the original mother and daughter centrioles become mother centrioles while the procentrioles become the new daughter centrioles. Procentrioles can also arise from de novo pathways that occur in multiciliated cells. In ciliated epithelial cells, numerous procentrioles arise form electron dense material referred to as fibrous granules and deuterosomes. The pathway of procentriole formation in multiciliated protists appears to be similar to that in mammalian multiciliated epithelium. In sperm of primitive land plants, multiple procentrioles are formed from a blepharoplast giving rise to multicilated sperm cells.
Identifier: GO:0120098
Parent terms: is a cellular anatomical structure; part of cytoplasm
